LIN28A (lin-28 RNA binding posttranscriptional regulator A)
Homo sapiens, ChEA3 tissue library, adipose

Content: genes co-expressed with the factor in samples of this tissue

Co-expressed genes (300):
AL023806.1, KCNA7, ZNF713, SLC35E3, CFAP74, TNFRSF9, GPR82, RPAP2, RNFT2, FRK, NOS1, IYD, PGM5P2, TBC1D32, FAM227A, NEDD4, NWD1, SLC27A5, FSIP2, MIPOL1, UNC80, KPNA5, ADGRF1, ATP9B, ACBD7,
ATXN3, SPIRE2, CA5A, RASEF, NIBAN3, MCF2L2, CEACAM22P, FAM228B, KIF6, SULT1B1, STK33, ZNF665, C2orf81, PCDHA9, ASTN2, NOPCHAP1, CATSPERG, SFT2D2, OLA1P3, KIAA1328, CYB5R5, PDE6A, ANKRD36BP2, SLC6A20, ZNF774,
FTO, HAMP, ADAMTSL3, C2CD3, LINC02898, OR7D2, CCDC122, CCDC125, ZNF670-ZNF695, AGBL1, RP11-455G16.1, TMEM45A, CYP3A5, CFAP54, ZNF556, HELB, C12orf76, ATP10B, CASP14, PLEKHD1, PATE4, ANKLE1, IDO2, RP11-10O17.1, MTCO1P1,
NPAP1, MAB21L3, CRX, CIMIP5, PEX26, MTRFR, RP11-231P20.2, LRRC57, ADGRD2, CYSLTR1, RP5-1000K24.2, ALOX12P2, AC016712.1, TMEM212, ZKSCAN3, TBC1D8B, STRC, BCAS4, KYNU, ZNF554, BLOC1S6, FBXL18, CDH8, GYG2P1, RP11-169L17.3,
NCMAP, SPINK9, MYLK3, C4BPB, TCF23, GSG1, KCNJ6, FAM241A, POU2AF1, MAS1, HTN1, CFAP97D1, TMEM182, CFAP251, MORC4, SH2D3A, UPB1, INTU, LRRK1, P2RX5-TAX1BP3, CTB-134H23.3, WDPCP, AC110926.4, SEC14L6, AP005901.1,
OPHN1, SLC13A5, ZNF660, PLA2G2C, CACNG8, PCDH11Y, DPY19L2P2, MDS2, HRG, ORC4, ABHD12B, ZNF519, C4orf36, GLB1L3, PCDH11X, GADL1, PCSK5, DENND2C, TEX9, HYKK, ALG11, MROH7, GNG4, CTD-2311M21.2, WFDC1,
OR7E94P, TLCD3B, TSPAN10, BSND, HAP1, SULT2A1, UTS2B, ZC3H11D, PDE4C, HHLA1, VPS13B, ASB3, CNKSR3, NBPF9, CFAP92, CTCFL, KIAA2012, PTGES3L, GABRP, IZUMO2, CCDC30, ZFP42, HTN3, FIRRM, REXO1L1P,
UGT1A1, RP1L1, RP11-382D8.5, CYP2B6, MYT1L, STMND1, PTCHD1, COX6B2, BCL2L14, SHISA9, SPIB, HMGB1P39, ZNF793, HYPK, MOBP, L2HGDH, ZNF365, TMEM78, CALB1, WTIP, TMEM116, FAM221B, PPP5D1P, IGHVII-30-43, RP11-153M7.3,
CDC20B, SCGB3A2, RHBG, MORN3, CYP4F8, RP11-526A4.1, SGSM1, SPC25, EYA3, LRTOMT, SLCO1A2, DCDC1, HHLA2, TMEM236, FUT2, SLC60A2, PACRGL, RP11-153I24.5, RP11-44D5.1, CTC-539A10.7, MAST1, LYPD5, SLC28A2, TRIM73, KIR3DX1,
AC008072.1, ZNF716, DNAH7, PLA2G4D, C13orf42, RPS6KA5, ZNF620, RP11-58E21.1, CTD-2521M24.4, USP8, CASP16P, RDH16, SFTPB, AKR1B15, ST8SIA5, B3GALT5, PARP15, CCDC150, ANXA13, CYP8B1, RP11-566K19.12, C5AR2, NOS2P3, AC010287.1, FUT3,
SLC19A4P, RP11-240B13.2, REL, AP1S3, EYS, NADSYN1, OPRD1, AC092933.4, SCN2B, CYB5R4, GABRB2, MAP3K15, GFI1B, OR11A1, ELOCP33, SLC26A8, MOG, RIMS2, SIAH3, RP11-624J6.2, IRGQ, POU6F2, ZC3H12D, EFCAB12, ZNF347,
DAND5, ZNF585B, PRR19, TERB1, RP11-124L9.2, MBD5, CHRNB4, OR4A14P, CCDC27, AC012513.4, LDHBP1, WDR72, AL356289.1, ACKR2, ZNF562, GABRB3, ARL10, GOSR1, KCTD19, PSPN, TTC34, MUC17, ZNF490, RPL39L, CHST9
